Cervical Adenocarcinoma
Homo sapiens, Harmonizome dataset DisGeNET Gene-Disease Associations

A cervix carcinoma that derives_from epithelial cells of glandular origin. (Human Disease Ontology, DOID_3702)

Link: https://www.disgenet.org/browser/0/1/0/C0279672
Set type: disease
Association: gene-disease associations curated from genetic association studies
Measurement: genetic association by data aggregation from genome-wide association and other genetic association studies

Genes (80):
- ABCB1 (ATP binding cassette subfamily B member 1)
- ANXA5 (annexin A5)
- APC (APC regulator of Wnt signaling pathway)
- BCL2 (BCL2 apoptosis regulator)
- BRAF (B-Raf proto-oncogene, serine/threonine kinase)
- CA13 (carbonic anhydrase 13)
- CCND1 (cyclin D1)
- CDH1 (cadherin 1)
- CDKN2A (cyclin dependent kinase inhibitor 2A)
- CDKN3 (cyclin dependent kinase inhibitor 3)
- CHFR (checkpoint with forkhead and ring finger domains)
- CIP2A (cellular inhibitor of PP2A)
- CLDN1 (claudin 1)
- CLDN7 (claudin 7)
- CSN2 (casein beta)
- CTNNB1 (catenin beta 1)
- DAPK1 (death associated protein kinase 1)
- DKK3 (dickkopf Wnt signaling pathway inhibitor 3)
- DNAJB7 (DnaJ heat shock protein family (Hsp40) member B7)
- EGFR (epidermal growth factor receptor)
- EPHA3 (EPH receptor A3)
- ERBB2 (erb-b2 receptor tyrosine kinase 2)
- ERBB3 (erb-b2 receptor tyrosine kinase 3)
- ERCC1 (ERCC excision repair 1, endonuclease non-catalytic subunit)
- F3 (coagulation factor III, tissue factor)
- FABP4 (fatty acid binding protein 4)
- GPER1 (G protein-coupled estrogen receptor 1)
- HDGF (heparin binding growth factor)
- HLTF (helicase like transcription factor)
- HRAS (HRas proto-oncogene, GTPase)
- IL12RB2 (interleukin 12 receptor subunit beta 2)
- IL6 (interleukin 6)
- INHA (inhibin subunit alpha)
- KCNH6 (potassium voltage-gated channel subfamily H member 6)
- KDR (kinase insert domain receptor)
- KRAS (KRas proto-oncogene, GTPase)
- LIPA (lipase A, lysosomal acid type)
- MAPK10 (mitogen-activated protein kinase 10)
- MCM5 (minichromosome maintenance complex component 5)
- MT-CO2 (mitochondrially encoded cytochrome c oxidase II)
- MTDH (metadherin)
- MTOR (mechanistic target of rapamycin kinase)
- MUC16 (mucin 16, cell surface associated)
- NDC80 (NDC80 kinetochore complex component)
- NME1 (NME/NM23 nucleoside diphosphate kinase 1)
- NOTCH1 (notch receptor 1)
- NOTCH2 (notch receptor 2)
- PDGFRA (platelet derived growth factor receptor alpha)
- PDIA3 (protein disulfide isomerase family A member 3)
- PDXP (pyridoxal phosphatase)
- PGR (progesterone receptor)
- PHGDH (phosphoglycerate dehydrogenase)
- PIK3CA (phosphatidylinositol-4,5-bisphosphate 3-kinase catalytic subunit alpha)
- PPP1R2C (PPP1R2 family member C)
- PRKCA (protein kinase C alpha)
- PTEN (phosphatase and tensin homolog)
- PTGS1 (prostaglandin-endoperoxide synthase 1)
- PTGS2 (prostaglandin-endoperoxide synthase 2)
- RASSF1 (Ras association domain family member 1)
- RGN (regucalcin)
- SDC1 (syndecan 1)
- SFRP1 (secreted frizzled related protein 1)
- SFRP2 (secreted frizzled related protein 2)
- SFRP4 (secreted frizzled related protein 4)
- SFRP5 (secreted frizzled related protein 5)
- SMUG1 (single-strand-selective monofunctional uracil-DNA glycosylase 1)
- SOCS3 (suppressor of cytokine signaling 3)
- SOX1 (SRY-box transcription factor 1)
- SOX14 (SRY-box transcription factor 14)
- SOX17 (SRY-box transcription factor 17)
- STAT3 (signal transducer and activator of transcription 3)
- STK11 (serine/threonine kinase 11)
- TBX20 (T-box transcription factor 20)
- TIMP3 (TIMP metallopeptidase inhibitor 3)
- TMCC1 (transmembrane and coiled-coil domain family 1)
- TP53 (tumor protein p53)
- VIL1 (villin 1)
- WIF1 (Wnt inhibitory factor 1)
- XRCC1 (X-ray repair cross complementing 1)
- ZNF582 (zinc finger protein 582)
